GO term: immune response-activating signaling pathway
Species: Mus musculus
Database: Gene Ontology annotations
Description: The series of molecular signals generated by a ligand binding to its receptor that lead to the activation or perpetuation of an immune response.
Identifier: GO:0002757
Synonyms: immune response-activating signal transduction
Parent terms: is a activation of immune response; is a immune response-regulating signaling pathway
Child terms with annotated genes: immune response-activating cell surface receptor signaling pathway (243); innate immune response-activating signaling pathway (211)
Aspect: biological process
Further genes annotated only to more specific terms: 375
Evidence codes: IBA biological aspect of ancestor; IEA electronic annotation; ISO sequence orthology; ISS sequence or structural similarity

Genes annotated directly (1):
- Zc3h12a (zinc finger CCCH type containing 12A): involved in, ISS; IEA; ISO

Genes annotated directly: involved in, IBA (6):
Cd300lb, Cd300ld, Cd300ld2, Cd300ld3, Cd300lf, Tmigd3
